abnormal kinocilium morphology
Mus musculus, Mouse Genome Informatics, Mammalian Phenotype annotations of single-gene genotypes

any structural anomaly of the nonmotile primary cilium that is found at the apical surface of auditory receptor cells

Identifier: MP:0011060
Synonyms: abnormal kinocilia morphology
Parent terms: is a abnormal hair cell morphology; is a abnormal nonmotile primary cilium morphology
Child terms with annotated genes: abnormal inner hair cell kinocilium morphology (7); abnormal outer hair cell kinocilium morphology (10); abnormal vestibular hair cell kinocilium morphology (2)

Genes whose perturbation gives this phenotype (7):
- Gpsm2 (G-protein signalling modulator 2 (AGS3-like, C. elegans)): Gpsm2<tm1a(EUCOMM)Wtsi>/Gpsm2<tm1a(EUCOMM)Wtsi> PMID:24135232
- Pax8 (paired box 8): Pax8<tm1Pgr>/Pax8<tm1Pgr> PMID:14981357
- Wdpcp (WD repeat containing planar cell polarity effector): Wdpcp<cys40>/Wdpcp<cys40> PMID:24302887
- Cc2d2a (coiled-coil and C2 domain containing 2A): Cc2d2a<tm1Asw>/Cc2d2a<tm1Asw> PMID:24947469
- Myo6 (myosin VI): Myo6<ksv>/Myo6<ksv> PMID:28832620
- Rest (RE1-silencing transcription factor): Rest<tm1.2Bban>/Rest<+> PMID:29961578
- Tmprss3 (transmembrane protease, serine 3): Tmprss3<m1Ingm>/Tmprss3<m1Ingm> PMID:21454591

Further genes annotated to more specific terms (14):
- Grxcr2 (glutaredoxin, cysteine rich 2)
- Cobl (cordon-bleu WH2 repeat)
- Grxcr1 (glutaredoxin, cysteine rich 1)
- Mkks (McKusick-Kaufman syndrome)
- Fgf10 (fibroblast growth factor 10)
- Pdzd7 (PDZ domain containing 7)
- Igf1r (insulin-like growth factor I receptor)
- Cib2 (calcium and integrin binding family member 2)
- Osbpl2 (oxysterol binding protein-like 2)
- Celsr1 (cadherin, EGF LAG seven-pass G-type receptor 1)
- Ptk7 (PTK7 protein tyrosine kinase 7)
- Cdh23 (cadherin related 23 (otocadherin))
- Pcdh15 (protocadherin 15)
- Ush1g (USH1 protein network component sans)
